LBD domain binding
Macaca mulatta, Gene Ontology annotations

Binding to a protein's ligand binding domain (LBD) domain, found in nuclear receptors. In general, the LBDs consist of three layers comprised of twelve alpha-helices and several beta-strands that are organized around a lipophilic ligand-binding pocket.

Identifier: GO:0050693
Synonyms: ligand binding domain binding
Parent terms: is a protein domain specific binding
Aspect: molecular function
Evidence codes: IEA electronic annotation

Genes annotated directly: enables, IEA (5):
CITED2, MED1, PROX1, RXRA, SPON1
